Compound: SKF-83565 HYDROBROMIDE
Species: Homo sapiens
Database: DGIdb

Targets (4):
- EHMT2 (euchromatic histone lysine methyltransferase 2): DTC
- KCNH2 (potassium voltage-gated channel subfamily H member 2): DTC
- KDM4E (lysine demethylase 4E): DTC
- MPHOSPH8 (M-phase phosphoprotein 8): DTC
